Organism: Homo sapiens
Source: Harmonizome dataset GeneSigDB Published Gene Signatures
Set type: PubMedID
Association: gene-PubMedID associations by PubMedID of publication reporting gene signature
Measurement: association by data aggregation

Genes (14):
- F3 (coagulation factor III, tissue factor)
- IFI16 (interferon gamma inducible protein 16)
- IRF1 (interferon regulatory factor 1)
- SP110 (SP110 nuclear body protein)
- IFIH1 (interferon induced with helicase C domain 1)
- OAS1 (2'-5'-oligoadenylate synthetase 1)
- CXCL10 (C-X-C motif chemokine ligand 10)
- MX1 (MX dynamin like GTPase 1)
- IFIT1 (interferon induced protein with tetratricopeptide repeats 1)
- IRF7 (interferon regulatory factor 7)
- IRF4 (interferon regulatory factor 4)
- IL3RA (interleukin 3 receptor subunit alpha)
- IFIT3 (interferon induced protein with tetratricopeptide repeats 3)
- IFIT2 (interferon induced protein with tetratricopeptide repeats 2)

Gene list: 19802007-Table1
Study: PMID:19802007
Link: http://genesigdb.org/genesigdb/signaturedetail.jsp?signatureId=19802007-Table1
